CLCC1
Homo sapiens, Harmonizome dataset Pathway Commons Protein-Protein Interactions

chloride channel CLIC-like 1.  (NCBI Entrez Gene Database, 23155)

Link: http://www.ncbi.nlm.nih.gov/gene/23155
Set type: interacting protein
Association: protein-protein associations from low-throughput or high-throughput protein-protein interaction data
Measurement: association by data aggregation

Genes (221):
ACSL1, ACSL3, ACSL4, AFG3L2, AGPS, AIFM1, AKAP8L, ALDH3A2, APMAP, ARFGEF1, ARFGEF2, ARL8B, ATAD3A, ATAD3B, ATP1A1, ATP1B3, ATP2A2, ATP2B4, ATP5F1A, ATP5F1B, ATP5F1C, ATP5PB, ATP5PO, ATR, AUP1,
B3GNT1, BCAP31, CAD, CANX, CAPRIN1, CCNC, CDK19, CERS1, CIP2A, CLPB, CLPTM1, CLPX, COMT, COPA, COPB1, COPB2, CSTF1, CUL3, CYB5R3, CYP51A1, DDB1, DDOST, DDX20, DHCR7, DHRS7,
DHRS7B, DNAJA1, DNAJA2, DNAJB12, DPM1, DYNC1H1, DYNC1I2, DYNC1LI1, DYNC1LI2, EMD, EPHX1, ESYT1, ESYT2, FAF2, FANCD2, FAR1, FDFT1, GCN1, GDPD1, GLUD1, GNPAT, GOLGA2, GPAT4, HACD3, HADHA,
HAX1, HEATR1, HECTD1, HLA-C, HM13, HSD17B12, HSPA1B, HSPA8, HSPD1, HUWE1, IPO7, IPO8, KLHDC2, KPNA2, LETM1, LMAN2, LMBR1, LPCAT1, LRPPRC, LRRC59, MDN1, MED12, MED13, MED13L, MED14,
MED15, MED16, MED17, MED20, MED23, MED24, MED25, MED26, MED27, MED29, MED4, MED8, MED9, MOGS, MON2, MTDH, MTX1, NCLN, NDUFS2, NDUFS3, NIPSNAP1, NLRX1, NOMO1, NOP58, NSDHL,
NUP205, NUP210, NUP93, OSBPL8, PGAM5, PGRMC1, PGRMC2, PHGDH, PIKFYVE, POLR2A, POLR2B, PPP6C, PPT1, PRKAR2A, PRKDC, PSMC6, PTGES2, PTOV1, PTPN1, PYCR2, RAB11A, RAB14, RAB2A, RAB4A, RAB5B,
RAB5C, RAB6A, RAB7A, RAB8A, RAD23B, RAI14, RDH11, RDH13, RFC3, RPL14, RPL3, RPN1, RTN4, RUVBL1, SACM1L, SCAMP3, SCCPDH, SCFD1, SCO2, SEC22B, SEC61A1, SLC25A3, SLC25A5, SLC3A2, SLC7A5,
SMC1A, SMC3, SPAG5, SPTLC1, SPTLC2, SRP68, SRP72, SRPRB, STT3A, STT3B, SUCLA2, TBC1D15, TBCD, TFRC, TIMM50, TM9SF4, TMED9, TMEM161A, TMX1, TNPO1, TOMM70, TOR1AIP1, TRAFD1, TRAP1, TRIM28,
TRIP13, TTI1, TUBA1B, TUBA1C, TUBB4B, TUFM, UBC, UBE3C, UNC45A, VAC14, VAT1, VCP, WRNIP1, XPO1, XPO5, YME1L1, YWHAB, YWHAE, YWHAG, YWHAQ, YWHAZ
